# PMC11558691-tables5_bbae592.xlsx-GATA4-Genes_GATA4

Organism: Homo sapiens
Source: Harmonizome dataset Rummagene Transcription Factor Associations 2026
Set type: transcription factor
Association: gene-transcription factor associations from automated text-mining of biomedical literature
Measurement: association by text-mining

Genes (17):
- MSR1 (macrophage scavenger receptor 1)
- PTGER2 (prostaglandin E receptor 2)
- SLC1A1 (solute carrier family 1 member 1)
- IDO1 (indoleamine 2,3-dioxygenase 1)
- CALB1 (calbindin 1)
- DKK1 (dickkopf Wnt signaling pathway inhibitor 1)
- CELF2 (CUGBP Elav-like family member 2)
- RASGRP3 (RAS guanyl releasing protein 3)
- FGF5 (fibroblast growth factor 5)
- SHB (SH2 domain containing adaptor protein B)
- ITGA9 (integrin subunit alpha 9)
- NXN (nucleoredoxin)
- LEFTY2 (left-right determination factor 2)
- MTTP (microsomal triglyceride transfer protein)
- FREM1 (FRAS1 related extracellular matrix 1)
- FMN2 (formin 2)
- CCKBR (cholecystokinin B receptor)

Study: PMC11558691
